GO term: cholinesterase activity
Species: Dictyostelium discoideum
Database: Gene Ontology annotations
Description: Catalysis of the reaction: an acylcholine + H2O = choline + a carboxylic acid anion.
Identifier: GO:0004104
Parent terms: is a carboxylic ester hydrolase activity
Aspect: molecular function
Evidence codes: IEA electronic annotation

Genes annotated directly (1):
- DDB_G0291344 (carboxylesterase, type B family protein): enables, IEA
